Organism: Homo sapiens
Source: miEAA, miRBase Seed family mature

microRNAs (2):
hsa-miR-212-3p, hsa-miR-132-3p

microRNA set: AACAGUC
